Organism: Homo sapiens
Source: SMPDB, Enrichment Map gene sets

Genes (20):
TP53, CRK, SLC22A1, SKP2, RPS6KB1, BAD, CBL, CRKL, PIK3R1, MDM2, CDKN1B, GAB2, MTOR, STAT5A, JAK2, SOS1, ABCB1, MYC, BCL2L1, GRB2

Pathway: Imatinib Inhibition of BCR-ABL
Identifier: SMP0031694
